Organism: Homo sapiens
Source: miEAA, GO Annotations indirect mature

microRNAs (14):
- hsa-let-7a-2-3p
- hsa-let-7g-3p
- hsa-miR-106b-5p
- hsa-miR-1208
- hsa-miR-125a-3p
- hsa-miR-128-3p
- hsa-miR-34c-3p
- hsa-miR-3924
- hsa-miR-431-5p
- hsa-miR-500a-3p
- hsa-miR-5580-3p
- hsa-miR-584-5p
- hsa-miR-6760-3p
- hsa-miR-93-3p

microRNA set: response to singlet oxygen (GO:0000304)
